regulation of T cell homeostatic proliferation
Rattus norvegicus, Gene Ontology annotations

Any process that modulates the frequency, rate or extent of resting T cell proliferation.

Identifier: GO:0046013
Synonyms: regulation of resting T cell proliferation; regulation of T lymphocyte homeostatic proliferation; regulation of T-cell homeostatic proliferation; regulation of T-lymphocyte homeostatic proliferation
Parent terms: is a regulation of T cell proliferation
Regulates: regulates T cell homeostatic proliferation
Child terms with annotated genes: positive regulation of T cell homeostatic proliferation (1); negative regulation of T cell homeostatic proliferation (1)
Aspect: biological process
Evidence codes: ISO sequence orthology

Genes annotated directly: acts upstream of or within, ISO (4):
Il2 Il2ra Lmo1 Lmo3

Further genes annotated to more specific terms (1):
- Cd24 (CD24 molecule)
